Organism: Caenorhabditis elegans
Source: Gene Ontology annotations
Aspect: biological process
Evidence codes: IBA biological aspect of ancestor; IEA electronic annotation; IMP mutant phenotype

Genes annotated directly (3):
- hizr-1 (High zinc activated nuclear receptor protein): involved in, IMP PMID:28095401
- slc-30A5 (Proton-coupled zinc antiporter SLC30A5): involved in, IEA; IBA
- zipt-7.1 (Zinc transporter zipt-7.1): involved in, IMP PMID:29879108; IBA

Genes annotated directly: involved in, IBA (5):
slc-30A9, zipt-7.2, cdf-1, zipt-13, zipt-17

GO term: intracellular zinc ion homeostasis
A homeostatic process involved in the maintenance of a steady state level of zinc ions within a cell.
Identifier: GO:0006882
Synonyms: cellular zinc ion homeostasis
Parent terms: is a intracellular monoatomic cation homeostasis; is a inorganic ion homeostasis
